# Sclerosing Rhabdomyosarcoma

Organism: Homo sapiens
Source: Harmonizome dataset DisGeNET Gene-Disease Associations
Set type: disease
Association: gene-disease associations curated from genetic association studies
Measurement: genetic association by data aggregation from genome-wide association and other genetic association studies

Genes (9):
- BCOR (BCL6 corepressor)
- CIC (capicua transcriptional repressor)
- EWSR1 (EWS RNA binding protein 1)
- FOXO1 (forkhead box O1)
- MYOD1 (myogenic differentiation 1)
- NFATC2 (nuclear factor of activated T cells 2)
- PAX3 (paired box 3)
- PAX7 (paired box 7)
- VGLL2 (vestigial like family member 2)

Link: https://www.disgenet.org/browser/0/1/0/C4048700
